Organism: Homo sapiens
Source: Harmonizome dataset NURSA Protein-Protein Interactions
Set type: interacting protein
Association: protein-protein associations by co-occurrence of proteins in complexes recovered using IP-MS
Measurement: protein complex by immuno-precipitation followed by mass spectrometry

Genes (1):
- MYL12B (myosin light chain 12B)

Set: H2AFV
H2A histone family, member V. Histones are basic nuclear proteins that are responsible for the nucleosome structure of the chromosomal fiber in eukaryotes. Nucleosomes consist of approximately 146 bp of DNA wrapped around a histone octamer composed of pairs of each of the four core histones (H2A, H2B, H3, and H4). The chromatin fiber is further compacted through the interaction of a linker histone, H1, with the DNA between the nucleosomes to form higher order chromatin structures. This gene encodes a member of the histone H2A family. Several transcript variants encoding different isoforms, have been identified for this gene. [provided by RefSeq, Jul 2008] (NCBI Entrez Gene Database, 94239)
Link: http://www.ncbi.nlm.nih.gov/gene/94239
